Set: RPN10
Species: Saccharomyces cerevisiae
Database: YeastEnrichr library PPI Hubs BioGRID 2018
Set type: interaction partners of the named gene

Genes (399):
ZPR1, PNC1, ADE3, MLP2, DPS1, NFU1, TAL1, SAM2, ARO1, ADE4, PMA1, RPT2, GLN1, OLA1, SUI2, DAK1, PGI1, CYT1, RPS19A, PHO85, NEW1, RPL9B, FUN12, SLF1, PRE4,
RPT3, RPT1, CPA2, CPA1, HOM2, SOD1, GSP2, ILS1, SCL1, MET10, KSS1, ENO1, TIF3, RPS7B, TOM1, PRE9, UBA1, POR1, RPN11, CDC53, VPS1, RPS14B, YCP4, ELO3, GPP2,
MBF1, RLI1, RPN8, ADE16, SEC53, GRE3, DHH1, SSA2, KAP123, DED81, GDH3, DSK2, SND3, HO, NOP1, FRS1, ARF1, RPS2, GPD1, SSE1, GCN1, ERG13, SHM2, UBC4, HXT3,
GLT1, HHF1, ATP1, HXK2, MAE1, SEC18, RPL43A, SAC6, SEC14, HSP82, AAT2, SSB2, RSP5, RPS8A, PMT2, MRH1, TRIM55, VAS1, RPL8A, SEM1, YDJ1, SPT15, ENO2, ARP3, NIP1,
DDI1, ARG3, PAC2, UBP6, GCN20, TDH2, CYC1, ARC35, OAC1, RAD3, HIS1, RPS20, RPA190, SOK1, CAM1, MET6, CAR2, STI1, PRE2, TRP5, YHR020W, PFK2, SSZ1, MVD1, TRR1,
RVB1, HYP2, PDC5, RNR2, ADK1, LAP3, BNA3, GPP1, TEF4, GSP1, GDH1, UBC, ESC1, RPP0, CDC19, PSA1, ALO1, PCM1, URA2, FAS2, FBA1, NAB2, SUP35, YPR1, ATG12,
GPM1, RPS0A, TMA19, RPS19B, KAP104, RPN4, ADE12, TRX2, ERG9, ABP1, NOP58, TSA1, MYG1, FUR1, TDH3, KES1, RPT4, TIF2, RHO3, KRS1, RPS0B, RPL31B, AHA1, RPL20A, SSB1,
RPN1, MET4, SEC24, PAN5, COP1, RPN2, RPS18A, MIR1, SGT2, YEF3, PRE5, SER3, NAS6, CCT3, MRI1, RAD23B, LYS21, RNR4, MET17, TRP4, YIP3, HOM3, ACT1, RNA1, COF1,
FKS1, RPS11B, UBD, SPF1, SSH1, SEC26, CCT7, VMA4, ARG5, RPN12, RPL4A, GET3, YDR341C, NTH1, RPS15, SCS2, AHP1, TPS1, GUA1, RPS16B, FUM1, GLO3, UBQLN1, PFK1, HSP104,
PRE6, SEC4, RPS13, RPS9A, PRE1, VMA13, TRP2, HSC82, ARB1, RPL14A, TYS1, RPL4B, URA7, FAS1, RPN7, ARF2, SEC27, IPP1, CCT6, GAP1, RPS17B, HXT1, RPN14, ZUO1, THR4,
BMH1, RPL7A, CHC1, EFT2, GLN4, CDC48, YHB1, RPN3, TEF2, URA8, PUP1, UBI4, DBP5, OYE2, CDC60, ARG1, ASN2, RPS5, SUP45, SAM1, FRS2, PUS9, NMT1, HEF3, FPR1,
COR1, RVB2, CCT8, RPS9B, EGD2, THR1, ARO8, RPL33B, SPE3, APT1, RTN1, BPL1, PRE7, FMP48, ADH1, PDA1, RPL31A, VMA5, RPL22A, CCT4, RPS7A, STM1, VMA1, SEC21, RPA135,
PDC1, APA1, PUP3, RPL6A, TKL1, GLY1, RPL35A, CPR1, RPS17A, SAH1, VPH1, RPL12B, ERG2, RPN6, TRX1, DUR1, ALA1, GCD11, OLE1, RPL11B, CDC28, RPS3, GCN4, ERG10, TBCE,
HOG1, ADH3, RPN13, VMA2, TPS2, SSA1, TPI1, RPN5, SRO9, RPL26A, ARX1, PET9, RPL26B, RAD23, VPS74, RPL16B, RPT6, ECM29, RPN9, SPT16, ALD6, SES1, RPL17B, ASN1, RPL30,
MET5, CBF5, RPT5, PGK1, ADO1, PYP1, MAM3, RPS1B, RPS25A, SUB2, PRE8, CLU1, SUI3, HEM15, CYS4, RPL1B, THS1, ADE17, GRS1, RPL14B, RPN10, GND1, SEC23, RPL22B, YVH1,
HOM6, PMT1, WRS1, SEC31, GFA1, RPS10B, PGM1, HSM3, ADE6, DBP2, ERG20, GLK1, HUL5, UFO1, FAA4, ORA1, ERG6, BMH2, RUB1, EFT1, TIF4631, PSH1, DED1, RPL27B
